Organism: Homo sapiens
Source: Enrichr library Rummagene signatures
Set type: gene sets mined from supplementary tables of open-access papers
Resource: https://rummagene.com/

Labelled up (20):
FZD7, SELENON, TRIO, ENPP1, TBCD, MAPKBP1, PRKG1, ATP1A1, DLC1, ATP6V0E2, CSRP1, VAV3, DCX, MET, CDH4, NEU1, MYLK, MYO18A, LAMA1, KCNS3

Set: PMC9538974-JCB 202111137 TableS3.xlsx-AD16 EX527 Up Genes GO BP-Unnamed 85
Study: PMC9538974
